Gene list: Positive Regulation of Leukocyte Apoptotic Process (GO:2000108)
Species: Homo sapiens
Database: Enrichr library GO Biological Process 2026
Set type: genes annotated to a Gene Ontology biological process
Resource: http://www.geneontology.org/

Genes (10):
- CDKN2A (cyclin dependent kinase inhibitor 2A)
- FCAR (Fc alpha receptor)
- HCAR2 (hydroxycarboxylic acid receptor 2)
- LGALS9 (galectin 9)
- LYN (LYN proto-oncogene, Src family tyrosine kinase)
- MEF2C (myocyte enhancer factor 2C)
- PIK3CB (phosphatidylinositol-4,5-bisphosphate 3-kinase catalytic subunit beta)
- PIK3CD (phosphatidylinositol-4,5-bisphosphate 3-kinase catalytic subunit delta)
- RAPGEF2 (Rap guanine nucleotide exchange factor 2)
- SIRT1 (sirtuin 1)
